GO term: positive regulation of stress-activated protein kinase signaling cascade
Species: Gallus gallus
Database: Gene Ontology annotations
Description: Any process that activates or increases the frequency, rate or extent of signaling via the stress-activated protein kinase signaling cascade.
Identifier: GO:0070304
Synonyms: positive regulation of SAPK signaling pathway; positive regulation of stress-activated protein kinase signaling pathway; positive regulation of stress-activated protein kinase signalling pathway; up regulation of stress-activated protein kinase signaling pathway; up-regulation of stress-activated protein kinase signaling pathway; upregulation of stress-activated protein kinase signaling pathway
Parent terms: is a regulation of stress-activated protein kinase signaling cascade; is a positive regulation of intracellular signal transduction
Regulates: positively regulates stress-activated protein kinase signaling cascade
Child terms with annotated genes: positive regulation of stress-activated MAPK cascade (11)
Aspect: biological process
Evidence codes: IEA electronic annotation

Genes annotated directly (1):
- CD36 (CD36 molecule): involved in, IEA

Further genes annotated to more specific terms (11):
TAOK3, PDCD10, C1orf106, TGFB2, LOC107050692, ARL6IP5, EIF2AK2, STK25, TAOK1, LOC107049953, KLHDC10
